# DLX5

Organism: Homo sapiens
Source: miEAA, miRTarBase mature

microRNAs (6):
hsa-miR-335-5p, hsa-miR-203a-3p, hsa-miR-320b, hsa-miR-141-3p, hsa-miR-423-5p, hsa-miR-200a-3p
